PMC5000501-12885 2016 2716 MOESM3 ESM.xlsx-miR Down mRNA up-Unnamed 1
Homo sapiens, Enrichr library Rummagene signatures

Study: PMC5000501
Set type: gene sets mined from supplementary tables of open-access papers
Resource: https://rummagene.com/

Labelled up (28):
BST2 COL11A1 COL4A1 COL4A6 COL5A1 COL5A2 CXCL1 CXCL13 CXCL2 CXCL3 DSG2 FSTL1 FSTL4 GREM1 GSDME HMGA2 IFI44L IGFBP3 INHBA LAMC2 MMP10 MMP13 NELL2 ODC1 PLAU
PTHLH SPP1 TNC
